Afibrinogenemia
Homo sapiens, Enrichr library DisGeNET

Set type: genes associated with a disease
Resource: https://www.disgenet.org

Genes (14):
ABCB11, CD46, CFH, CFI, EGR1, F10, F9, FAM110A, FGA, FGB, FGG, PC, PCID2, PLG
